Cysteine rich transmembrane BMP regulators (CRIM)
Homo sapiens, HGNC gene groups

Identifier: HGNC group 1660

Members (4):
- VWCE (von Willebrand factor C and EGF domains)
- BMPER (BMP binding endothelial regulator)
- KCP (kielin cysteine rich BMP regulator)
- CRIM1 (cysteine rich transmembrane BMP regulator 1)
